Organism: Dictyostelium discoideum
Source: Gene Ontology annotations
Aspect: biological process
Evidence codes: IBA biological aspect of ancestor; IEA electronic annotation

Genes annotated directly (4):
- guaB (IMP dehydrogenase): involved in, IBA
- ndkM (NDP kinase): involved in, IEA
- ndkC-2 (NDP kinase): involved in, IEA
- ndkC-1 (NDP kinase): involved in, IEA

GO term: GTP biosynthetic process
The chemical reactions and pathways resulting in the formation of GTP, guanosine triphosphate.
Identifier: GO:0006183
Synonyms: GTP anabolism; GTP biosynthesis; GTP formation; GTP synthesis
Parent terms: is a nucleoside triphosphate biosynthetic process; is a purine ribonucleotide biosynthetic process; is a purine ribonucleoside triphosphate biosynthetic process; is a GTP metabolic process
